Organism: Sus scrofa
Source: Gene Ontology annotations
Aspect: biological process
Evidence codes: IBA biological aspect of ancestor; IEA electronic annotation

Genes annotated directly (2):
- SLC6A14 (solute carrier family 6 member 14): involved in, IBA
- SLC6A6 (solute carrier family 6 member 6): involved in, IEA

GO term: beta-alanine transport
The directed movement of beta-alanine, 3-aminopropanoic acid, into, out of or within a cell, or between cells, by means of some agent such as a transporter or pore.
Identifier: GO:0001762
Parent terms: is a neutral amino acid transport; is a carboxylic acid transport; is a nitrogen compound transport
